microRNA set: Hypoxic-Ischemic Encephalopathy
Species: Homo sapiens
Database: miEAA, HMDD precursor

microRNAs (7):
- hsa-let-7a-5p
- hsa-let-7e
- hsa-mir-17
- hsa-mir-182
- hsa-mir-210
- hsa-mir-23a
- hsa-mir-374a
